# alopecia

Organism: Rattus norvegicus
Source: Alliance of Genome Resources disease annotations
Evidence codes: IAGP association of genotype and phenotype; IEA electronic annotation

A hypotrichosis that is characterized by a loss of hair from the head or body.

Associated genes (28):
- Bdnf (brain-derived neurotrophic factor): marker via orthology, IEA based on BDNF (Hsa)
- Cdsn (corneodesmosin): implicated via orthology, IEA based on CDSN (Hsa)
- Cldn1 (claudin 1): implicated via orthology, IEA based on CLDN1 (Hsa)
- Dsg4 (desmoglein 4): implicated, IAGP PMID:15617564
- Esr2 (estrogen receptor 2): implicated via orthology, IEA based on ESR2 (Hsa)
- Far2 (fatty acyl CoA reductase 2): implicated via orthology, IEA based on Far2 (Mmu)
- Foxn1 (forkhead box N1): implicated via orthology, IEA based on FOXN1 (Hsa)
- H2-m10.6l (histocompatibility 2, M region locus 10.6 like): implicated via orthology, IEA based on HLA-B (Hsa)
- Hr (HR, lysine demethylase and nuclear receptor corepressor): implicated via orthology, IEA based on HR (Hsa)
- Igf1 (insulin-like growth factor 1): marker via orthology, IEA based on IGF1 (Hsa)
- Krt71 (keratin 71): implicated, IAGP (Krt71<Rex>) PMID:20179389; IAGP PMID:20179389
- Odc1 (ornithine decarboxylase 1): implicated via orthology, IEA based on ODC1 (Hsa)
- Prss8 (serine protease 8): implicated, IAGP PMID:20201958
- RT1-A1 (RT1 class Ia, locus A1): implicated via orthology, IEA based on HLA-B (Hsa)
- RT1-A2 (RT1 class Ia, locus A2): implicated via orthology, IEA based on HLA-B (Hsa)
- RT1-CE1 (RT1 class I, locus1): implicated via orthology, IEA based on HLA-B (Hsa)
- RT1-CE11 (RT1 class I, locus CE11): implicated via orthology, IEA based on HLA-B (Hsa)
- RT1-CE14 (RT1 class I, locus CE14): implicated via orthology, IEA based on HLA-B (Hsa)
- RT1-CE16 (RT1 class I, locus CE16): implicated via orthology, IEA based on HLA-B (Hsa)
- RT1-CE2 (RT1 class I, locus CE2): implicated via orthology, IEA based on HLA-B (Hsa)
- RT1-M10-ps4 (RT1 class I, locus M10, pseudogene 4): implicated via orthology, IEA based on HLA-B (Hsa)
- RT1-M2 (RT1 class Ib, locus M2): implicated via orthology, IEA based on HLA-B (Hsa)
- RT1-S3 (RT1 class Ib, locus S3): implicated via orthology, IEA based on HLA-B (Hsa)
- Srebf1 (sterol regulatory element binding transcription factor 1): implicated via orthology, IEA based on SREBF1 (Hsa)
- Tpmt (thiopurine S-methyltransferase): implicated via orthology, IEA based on TPMT (Hsa)
- Trpv3 (transient receptor potential cation channel, subfamily V, member 3): implicated, IAGP PMID:16858425
- Vdr (vitamin D receptor): implicated via orthology, IEA based on VDR (Hsa)
- Zpr1 (ZPR1 zinc finger): implicated via orthology, IEA based on ZPR1 (Hsa)

Further genes annotated to more specific terms (40):
Ahsg, Alx4, Antxr1, Ar, Cchcr1, Ctla4, Dcaf17, Dnmt1, Ednra, Ehmt2, Gja1, Hdac1, Hdac1l, Hdac2, Hdac7, Htra1, Il18, Il1rn, Il2, Il4, Kdm1a, Kdm4a, Kdm4b, Kdm4c, Kdm5a,
Krt14, Liph, Lss, Mbtps2, Mx1, Mx2, Notch4, Ppp1cb, Ptpn22, Rbm28, RT1-B, RT1-Ba, RT1-Bb, Shoc2, Sox18

Identifier: DOID:987
Synonyms: AGA1; alopecia cicatrisata; alopecia cicatrisatas; androgenetic alopecia 1; Baldness; Female Pattern Baldness
Parent terms: is a hypotrichosis; is a Anatomical Pathological Conditions
Child terms with annotated genes: alopecia universalis (2); androgenic alopecia (1); mandibulofacial dysostosis with alopecia (1); atrichia with papular lesions (2); T-cell immunodeficiency, congenital alopecia, and nail dystrophy (1); autosomal recessive cerebral arteriopathy with subcortical infarcts and leukoencephalopathy 2 (1); alopecia-mental retardation syndrome (2); frontonasal dysplasia 2 (1); hypotrichosis 7 (1); dermatopathia pigmentosa reticularis (1); hypotrichosis-lymphedema-telangiectasia-renal defect syndrome (1); loose anagen hair syndrome (2); alopecia, neurologic defects, and endocrinopathy syndrome (1); GAPO syndrome (1); Woodhouse-Sakati syndrome (1); IFAP Syndrome (1); Alopecia Congenita Keratosis Palmoplantaris (1); alopecia areata (23)
